# adrenergic

Organism: Homo sapiens
Source: Harmonizome dataset GeneRIF Biological Term Annotations
Set type: biological term
Association: gene-biological term associations from literature-supported statements describing functions of genes
Measurement: association by literature curation

Genes (52):
- ADCY6 (adenylate cyclase 6)
- ADORA2A (adenosine A2a receptor)
- ADRA1A (adrenoceptor alpha 1A)
- ADRA1B (adrenoceptor alpha 1B)
- ADRA2A (adrenoceptor alpha 2A)
- ADRA2B (adrenoceptor alpha 2B)
- ADRA2C (adrenoceptor alpha 2C)
- ADRB1 (adrenoceptor beta 1)
- ADRB2 (adrenoceptor beta 2)
- ADRB3 (adrenoceptor beta 3)
- AGT (angiotensinogen)
- AGTR1 (angiotensin II receptor type 1)
- ARRB1 (arrestin beta 1)
- ARRB2 (arrestin beta 2)
- ARRDC3 (arrestin domain containing 3)
- CACNA1C (calcium voltage-gated channel subunit alpha1 C)
- CALCRL (calcitonin receptor like receptor)
- CFTR (CF transmembrane conductance regulator)
- CHRM3 (cholinergic receptor muscarinic 3)
- DCT (dopachrome tautomerase)
- DDC (dopa decarboxylase)
- DHRS7C (dehydrogenase/reductase 7C)
- FGF21 (fibroblast growth factor 21)
- GNAS (GNAS complex locus)
- GNB3 (G protein subunit beta 3)
- GRK2 (G protein-coupled receptor kinase 2)
- GRK6 (G protein-coupled receptor kinase 6)
- HACE1 (HECT domain and ankyrin repeat containing E3 ubiquitin protein ligase 1)
- HCN4 (hyperpolarization activated cyclic nucleotide gated potassium channel 4)
- HIC1 (HIC ZBTB transcriptional repressor 1)
- HRH1 (histamine receptor H1)
- HTR2A (5-hydroxytryptamine receptor 2A)
- HTR2B (5-hydroxytryptamine receptor 2B)
- HTR2C (5-hydroxytryptamine receptor 2C)
- KCNE1 (potassium voltage-gated channel subfamily E regulatory subunit 1)
- KCNH2 (potassium voltage-gated channel subfamily H member 2)
- KCNQ1 (potassium voltage-gated channel subfamily Q member 1)
- LIPE (lipase E, hormone sensitive type)
- MAPK1 (mitogen-activated protein kinase 1)
- MAPK3 (mitogen-activated protein kinase 3)
- NHERF1 (NHERF family PDZ scaffold protein 1)
- NOS3 (nitric oxide synthase 3)
- OPA1 (OPA1 mitochondrial dynamin like GTPase)
- OPRD1 (opioid receptor delta 1)
- OPRM1 (opioid receptor mu 1)
- PNMT (phenylethanolamine N-methyltransferase)
- RAB11A (RAB11A, member RAS oncogene family)
- ROCK1 (Rho associated coiled-coil containing protein kinase 1)
- SLC6A2 (solute carrier family 6 member 2)
- TH (tyrosine hydroxylase)
- UCHL1 (ubiquitin C-terminal hydrolase L1)
- VWF (von Willebrand factor)
